Disease: classic phenylketonuria
Species: Homo sapiens
Database: GenCC gene-disease validity submissions
Identifier: MONDO:0019259

Genes (1):
- PAH (phenylalanine hydroxylase): definitive (autosomal recessive, Natera)
